# Klippel-Feil syndrome 3

Organism: Xenopus tropicalis
Source: Alliance of Genome Resources disease annotations
Evidence codes: IEA electronic annotation

A Klippel-Feil syndrome that has material basis in heterozygous mutation in the GDF3 gene on chromosome 12p13.

Associated genes (2):
- gdf1 (growth differentiation factor 1): implicated via orthology, IEA based on GDF3 (Hsa)
- gdf3 (growth differentiation factor 3): implicated via orthology, IEA based on GDF3 (Hsa)

Identifier: DOID:0080591
Synonyms: KFS3; Klippel-Feil syndrome 3, autosomal dominant
Parent terms: is a autosomal dominant disease; is a Klippel-Feil syndrome
